Fibrinogen Deficiency
Homo sapiens, Harmonizome dataset DisGeNET Gene-Disease Associations

Link: https://www.disgenet.org/browser/0/1/0/C4316812
Set type: disease
Association: gene-disease associations curated from genetic association studies
Measurement: genetic association by data aggregation from genome-wide association and other genetic association studies

Genes (54):
- ASRGL1 (asparaginase and isoaspartyl peptidase 1)
- NGLY1 (N-glycanase 1)
- AHCY (adenosylhomocysteinase)
- F10 (coagulation factor X)
- SPTA1 (spectrin alpha, erythrocytic 1)
- PLAU (plasminogen activator, urokinase)
- F3 (coagulation factor III, tissue factor)
- CFH (complement factor H)
- CD46 (CD46 molecule)
- PRKAR1A (protein kinase cAMP-dependent type I regulatory subunit alpha)
- VWF (von Willebrand factor)
- COX8A (cytochrome c oxidase subunit 8A)
- ASPG (asparaginase)
- EPB42 (erythrocyte membrane protein band 4.2)
- SLC7A7 (solute carrier family 7 member 7)
- SPTB (spectrin beta, erythrocytic)
- RHOF (ras homolog family member F, filopodia associated)
- RNF34 (ring finger protein 34)
- TBCD (tubulin folding cofactor D)
- ABCB11 (ATP binding cassette subfamily B member 11)
- PML (PML nuclear body scaffold)
- TAT (tyrosine aminotransferase)
- XIAP (X-linked inhibitor of apoptosis)
- FAM110A (family with sequence similarity 110 member A)
- FGA (fibrinogen alpha chain)
- NPM1 (nucleophosmin 1)
- OTOR (otoraplin)
- PCID2 (PCI domain containing 2)
- FANCB (FA complementation group B)
- ANK1 (ankyrin 1)
- EGR1 (early growth response 1)
- HAVCR2 (hepatitis A virus cellular receptor 2)
- ALB (albumin)
- SLC4A1 (solute carrier family 4 member 1 (Diego blood group))
- NABP1 (nucleic acid binding protein 1)
- FIP1L1 (factor interacting with PAPOLA and CPSF1)
- BCOR (BCL6 corepressor)
- GNA14 (G protein subunit alpha 14)
- PLAT (plasminogen activator, tissue type)
- UNC13D (unc-13 homolog D)
- NUMA1 (nuclear mitotic apparatus protein 1)
- ZBTB16 (zinc finger and BTB domain containing 16)
- STAT5B (signal transducer and activator of transcription 5B)
- TBL1XR1 (TBL1X/Y related 1)
- STAT3 (signal transducer and activator of transcription 3)
- FGB (fibrinogen beta chain)
- IRF2BP2 (interferon regulatory factor 2 binding protein 2)
- F2 (coagulation factor II, thrombin)
- STX11 (syntaxin 11)
- FGG (fibrinogen gamma chain)
- CFI (complement factor I)
- RARA (retinoic acid receptor alpha)
- PRF1 (perforin 1)
- PLG (plasminogen)
